Organism: Homo sapiens
Source: miEAA, miRPathDB WikiPathways mature

microRNAs (2):
hsa-miR-223-3p, hsa-miR-34a-5p

microRNA set: NAD+ biosynthetic pathways
